# LINC02198

Organism: Homo sapiens
Source: Enrichr library lncHUB lncRNA Co-Expression
Set type: genes whose expression correlates most with the named gene across public RNA-seq samples
Resource: https://amp.pharm.mssm.edu/lnchub/

Genes (100):
- AADAC (arylacetamide deacetylase)
- ABHD14A (abhydrolase domain containing 14A)
- ACAA1 (acetyl-CoA acyltransferase 1)
- ACOT13 (acyl-CoA thioesterase 13)
- ADI1 (acireductone dioxygenase 1)
- AKR1C4 (aldo-keto reductase family 1 member C4)
- ALDH3A2 (aldehyde dehydrogenase 3 family member A2)
- ALG14 (ALG14 UDP-N-acetylglucosaminyltransferase subunit)
- AMBP (alpha-1-microglobulin/bikunin precursor)
- APOC4 (apolipoprotein C4)
- BORCS7 (BLOC-1 related complex subunit 7)
- BTD (biotinidase)
- C11orf52 (chromosome 11 open reading frame 52)
- C11orf71 (chromosome 11 open reading frame 71)
- C16orf46 (chromosome 16 open reading frame 46)
- C1orf115 (chromosome 1 open reading frame 115)
- CCDC159 (coiled-coil domain containing 159)
- CCDC28A (coiled-coil domain containing 28A)
- CES1 (carboxylesterase 1)
- COQ6 (coenzyme Q6, monooxygenase)
- CPB2 (carboxypeptidase B2)
- CUX2 (cut like homeobox 2)
- CYP39A1 (cytochrome P450 family 39 subfamily A member 1)
- DCXR (dicarbonyl and L-xylulose reductase)
- DHRS3 (dehydrogenase/reductase 3)
- DLEC1 (DLEC1 cilia and flagella associated protein)
- DMRTA1 (DMRT like family A1)
- ECHDC2 (enoyl-CoA hydratase domain containing 2)
- ECHS1 (enoyl-CoA hydratase, short chain 1)
- ECI2 (enoyl-CoA delta isomerase 2)
- EFCAB12 (EF-hand calcium binding domain 12)
- EPHX1 (epoxide hydrolase 1)
- ERG28 (ergosterol biosynthesis 28 homolog)
- ETFB (electron transfer flavoprotein subunit beta)
- FBXW10 (F-box and WD repeat domain containing 10)
- FMC1 (formation of mitochondrial complex V assembly factor 1)
- GCAT (glycine C-acetyltransferase)
- HACL1 (2-hydroxyacyl-CoA lyase 1)
- HGD (homogentisate 1,2-dioxygenase)
- HHEX (hematopoietically expressed homeobox)
- HMGCL (3-hydroxy-3-methylglutaryl-CoA lyase)
- HOMER2 (homer scaffold protein 2)
- HPN (hepsin)
- HSD11B1 (hydroxysteroid 11-beta dehydrogenase 1)
- HSD17B4 (hydroxysteroid 17-beta dehydrogenase 4)
- HSD17B6 (hydroxysteroid 17-beta dehydrogenase 6)
- IVD (isovaleryl-CoA dehydrogenase)
- MAOA (monoamine oxidase A)
- MARVELD2 (MARVEL domain containing 2)
- MASP2 (MBL associated serine protease 2)
- MAT1A (methionine adenosyltransferase 1A)
- MCEE (methylmalonyl-CoA epimerase)
- MGST1 (microsomal glutathione S-transferase 1)
- MGST2 (microsomal glutathione S-transferase 2)
- MMAB (metabolism of cobalamin associated B)
- MRPL40 (mitochondrial ribosomal protein L40)
- MTARC1 (mitochondrial amidoxime reducing component 1)
- MTHFS (methenyltetrahydrofolate synthetase)
- NKX2-1 (NK2 homeobox 1)
- NR1I3 (nuclear receptor subfamily 1 group I member 3)
- NUDT7 (nudix hydrolase 7)
- NUDT9 (nudix hydrolase 9)
- OSGIN1 (oxidative stress induced growth inhibitor 1)
- PAOX (polyamine oxidase)
- PEBP1 (phosphatidylethanolamine binding protein 1)
- PIGH (phosphatidylinositol glycan anchor biosynthesis class H)
- POR (cytochrome p450 oxidoreductase)
- PPIB (peptidylprolyl isomerase B)
- PTGR1 (prostaglandin reductase 1)
- RGN (regucalcin)
- SAR1B (secretion associated Ras related GTPase 1B)
- SAT2 (spermidine/spermine N1-acetyltransferase family member 2)
- SERPINC1 (serpin family C member 1)
- SFTA3 (surfactant associated 3)
- SIL1 (SIL1 nucleotide exchange factor)
- SLC25A38 (solute carrier family 25 member 38)
- SLC25A42 (solute carrier family 25 member 42)
- SLC27A5 (solute carrier family 27 member 5)
- SLC43A1 (solute carrier family 43 member 1)
- SMCO4 (single-pass membrane protein with coiled-coil domains 4)
- SNX22 (sorting nexin 22)
- SOD1 (superoxide dismutase 1)
- SORD (sorbitol dehydrogenase)
- SRP19 (signal recognition particle 19)
- ST20-MTHFS (ST20-MTHFS readthrough)
- SULT1A1 (sulfotransferase family 1A member 1)
- SULT1A2 (sulfotransferase family 1A member 2)
- SULT2A1 (sulfotransferase family 2A member 1)
- SUOX (sulfite oxidase)
- TEX56P (testis expressed 56, pseudogene)
- TLCD4-RWDD3 (TLCD4-RWDD3 readthrough)
- TM7SF2 (transmembrane 7 superfamily member 2)
- TMEM205 (transmembrane protein 205)
- TMEM220 (transmembrane protein 220)
- TMEM41B (transmembrane protein 41B)
- TMT1A (thiol methyltransferase 1A)
- TXNRD2 (thioredoxin reductase 2)
- UGT2B4 (UDP glucuronosyltransferase family 2 member B4)
- YIPF1 (Yip1 domain family member 1)
- ZNF563 (zinc finger protein 563)
